# tRNA modification (GO:0006400)

Organism: Mus musculus
Source: miEAA, GO Annotations indirect mature

microRNAs (13):
- mmu-miR-709
- mmu-miR-532-5p
- mmu-miR-743a-3p
- mmu-miR-1195
- mmu-miR-743b-3p
- mmu-miR-1199-5p
- mmu-miR-3089-5p
- mmu-miR-139-5p
- mmu-miR-5135
- mmu-miR-876-5p
- mmu-miR-298-5p
- mmu-miR-15a-5p
- mmu-miR-511-5p
